Organism: Schizosaccharomyces pombe
Source: PomBase single-locus phenotype annotations

Genes whose perturbation gives this phenotype (20):
- cdc11 (SIN component scaffold protein cdc11): cdc11-123 (amino_acid_mutation, Not assayed or wild type, microscopy) PMID:10837231; cdc11-123 (amino_acid_mutation, Not assayed or wild type, microscopy) PMID:10459013
- cdc14 (SIN component Cdc14): cdc14-118 (amino_acid_mutation, Not assayed or wild type, microscopy) PMID:10459013; cdc14-140 (unknown, Not assayed or wild type, microscopy) PMID:10837231
- cdc15 (F-BAR domain protein Cdc15): cdc15-140 (unknown, Not assayed or wild type, microscopy) PMID:18256290; cdc15-140 (unknown, Not assayed or wild type, microscopy) PMID:10459013
- cdc3 (profilin): cdc3-124 (amino_acid_mutation, Not assayed or wild type, microscopy) PMID:10459013
- cdc4 (myosin II light chain cdc4): cdc4-8 (amino_acid_mutation, Not assayed or wild type, microscopy) PMID:18256290; cdc4-8 (amino_acid_mutation, Not assayed or wild type, microscopy) PMID:14602073; cdc4-8 (amino_acid_mutation, Not assayed or wild type, microscopy) PMID:10769212
- cdc7 (serine/threonine protein kinase SIN pathway Cdc7): cdc7-24 (unknown, Not assayed or wild type, microscopy) PMID:10459013
- cdc8 (tropomyosin): cdc8-110 (amino_acid_mutation, Not assayed or wild type, microscopy) PMID:16467379
- gef2 (RhoGEF Gef2): gef2delta (deletion, microscopy) PMID:23966468
- gef3 (RhoGEF for Cdc42/Rho3/Rho4 (Gef3)): gef3(1-270) (partial_amino_acid_deletion, Not assayed or wild type, microscopy) PMID:25411334; gef3(70-525) (partial_amino_acid_deletion, Not assayed or wild type, microscopy) PMID:25411334; gef3delta (deletion, microscopy) PMID:25411334
- mid2 (septin ring organizing protein): mid2-1-595 (partial_amino_acid_deletion, Not assayed or wild type, cell growth assay) PMID:12668659; mid2-569-704 (partial_amino_acid_deletion, Not assayed or wild type, cell growth assay) PMID:12668659; mid2-596-704 (partial_amino_acid_deletion, Not assayed or wild type, cell growth assay) PMID:12668659; 1 more
- mto2 (gamma tubulin complex linker Mto2): mto2delta (deletion, cell growth assay) PMID:15800064
- myo2 (myosin II heavy chain myo2): myo2-tail-deltaCt (partial_amino_acid_deletion, Not assayed or wild type, microscopy) PMID:15184401; myo2-S1444D (amino_acid_mutation, Not assayed or wild type, microscopy) PMID:15184401; myo2-deltaCt (partial_amino_acid_deletion, Not assayed or wild type, microscopy) PMID:15184401
- nda3 (beta-1 tubulin): nda3-KM311 (amino_acid_mutation, Not assayed or wild type, microscopy) PMID:10459013
- plo1 (Polo kinase Plo1): plo1-1 (amino_acid_mutation, Not assayed or wild type, microscopy) PMID:9852154
- rho4 (Rho family GTPase Rho4): rho4delta (deletion, microscopy) PMID:25411334
- sid1 (PAK-like GC kinase Sid1): sid1-239 (amino_acid_mutation, Not assayed or wild type, microscopy) PMID:10459013
- sid4 (SIN component scaffold protein Sid4): sid4-SA1 (amino_acid_mutation, Not assayed or wild type, microscopy) PMID:10459013; sid4-A1 (unknown, Not assayed or wild type, microscopy) PMID:10837231
- spg1 (GTPase Spg1): spg1-106 (amino_acid_mutation, Not assayed or wild type, microscopy) PMID:10459013
- spn1 (septin Spn1): spn1delta (deletion, microscopy) PMID:25411334; spn1-5 (unknown, Not assayed or wild type, microscopy) PMID:24947517
- spo20 (phosphatidylinositol/phosphatidylcholine transfer protein Spo20): spo20-KC104 (amino_acid_mutation, Not assayed or wild type, microscopy) PMID:11294895

Further genes annotated to more specific terms (4):
sid2, mid1, rho1, spn4

Phenotype: abolished protein localization to medial cortex during vegetative growth
A cell phenotype observed in the vegetative growth phase of the life cycle in which the localization of a protein to the medial cortex of a cell is abolished.
Identifier: FYPO:0002555
Synonyms: abolished protein localisation to medial cortex during vegetative growth; abolished protein localization to medial ring during vegetative growth; protein localization to medial cortex abolished during vegetative growth
Parent terms: is a abnormal protein localization to medial cortex during vegetative growth; is a abolished protein localization to medial cortex
Child terms with annotated genes: abolished protein localization to medial cortex, with protein mislocalized to cytoplasm, during vegetative growth (3); abolished protein localization to medial cortex during mitotic interphase (2); abolished protein localization to medial cortex during mitosis (3)
